CYP4F8 (Homo sapiens): relations recorded in curated interaction databases

CYP4F8 interacts with APOD (BioGRID) [PMID 33961781]; CLU (BioGRID) [PMID 33961781]; CTU2 (BioGRID) [PMID 33961781]; CYP4F12 (IntAct/BioGRID) [PMID 28514442, 33961781]; DBNL (IntAct/BioGRID) [PMID 17353931]; FYN (HPRD) [PMID 8104794]; LCK (HPRD) [PMID 8104794]; MUCL1 (BioGRID) [PMID 33961781]; RAB1B (IntAct) [PMID 29433439]; RIGI (BioGRID) [PMID 32513696].